Organism: Mus musculus
Source: Enrichr library Allen Brain Atlas
Set type: genes expressed above or below the brain average in a brain structure
Resource: http://www.brain-map.org/

Up-regulated or higher (301):
Abcg8, Abhd16a, Acer1, Acvr2b, Adcy6, Adora2b, Afg1l, Aipl1, Akirin1, Alkbh2, Alkbh8, Antxr2, Ap3s1, Apob, Apom, Arsb, Astl, Atad2b, Atg12, Atoh8, B4galt6, Bcl7c, Birc7, Bmp1, Bmp4,
Brpf3, Btaf1, Btla, C10ORF90, C12ORF66, C19ORF67, C1ORF174, C4ORF26, C5ORF52, Cables1, Calcrl, CALML5, Cpb2, Casp3, Ccdc39, Ccdc54, Ccne1, Ccr8, Cd19, Cdhr1, Cebpa, Cetn2, Cmpk1, Cntn5, Commd10,
Cox17, Cox6b2, Cpa5, Crh, Crk, Cry2, Cyp1a1, Cytip, Dab2ip, Dhrs11, Dhrs3, Disc1, Dkk2, Dlgap3, Dnajc16, Dus4l, E2f3, Ebna1bp2, Ecd, Efl1, Egfl8, Egr4, Eipr1, Endou, Entpd1,
Epha3, Epha7, Ercc4, Erp27, Espnl, Fam120c, Fam163b, Fam3c, Fat1, Fbf1, Fbxo34, Fbxo45, Ffar2, Filip1, Fjx1, Foxn4, Fras1, Frzb, Fsd2, Fyb2, Gadd45g, Galk2, Gask1a, Gipc1, Glis1,
Gnat3, Grem2, Grpr, Gtf2h4, Hey1, Hic1, Hint2, Hip1, Hipk4, Hmbs, Hoxb1, Hs3st1, Hspa1l, Ift56, INS, Irag2, Irgc, Itga11, Itga2b, Itgav, Kctd14, KIAA0101, Klk12, Klk5, Kng1,
Krt15, Krt20, Krt34, Lamc2, Lars2, Lgals12, Lime1, Lins1, Lonrf3, Lrfn4, Lrriq1, Lrrn4cl, Lsm14b, Lysmd4, Mak16, Map4k1, Mapk7, Matn3, Mcm2, Mdc1, Med10, Mep1a, Mmadhc, Mgat2, MORC2,
Mrpl27, Mtx2, Muc20, Mxd4, Mybph, Myh3, Myog, Nab1, Nanos2, Ndst4, Negr1, Nfya, Nlrp4e, Nmt2, Npbwr1, Npepl1, Nr0b1, Nrtn, Nt5c2, Nudt14, Nvl, Ocrl, OR2T8, Otud6a, Otud7b,
P2rx1, P2ry14, Padi2, Pax4, Pcdhb14, Pcdhb4, Pcif1, Pcsk9, Pde4b, Pdgfa, Pdzrn3, Pex5, Phf21b, Pibf1, Pid1, Pik3ap1, Pkn1, Plk4, Ccn3, Plxnd1, Pnlip, Pnmt, Podnl1, Pold4, Polr2k,
Ppfibp1, Ppm1g, Ppp1r15b, Ppp2ca, Prex1, Prkcq, Prpf39, Prr15l, Prss16, Ptn, Ptpn6, Ptprg, Ptx3, Qtrt1, Rab43, Rab9, Rars2, Rgs14, Rnf130, Rnf138, Rprm, Rrad, Rsrc1, Runx3, Samd4b,
Sbno1, Selplg, Septin5, Sh3gl3, Sh3kbp1, Siglecg, Six1, Slc17a4, Slc22a1, SLC22A24, Slc35a4, Slc35f2, Slc39a11, Slc68a1, Lat2, Slc9a4, Slc9a9, Slpi, Snx18, Sox18, Sox6, Spem1, St14, Stx11, Synpo2l,
Syt17, Tafa2, Tas2r142-ps5, Tcerg1, Tctn2, Tfdp1, Tfec, Tlx2, Tmem120b, Tmem247, Tmem35a, Tmem40, Tmod4, Tnfaip3, Tox3, Trps1, Tshb, Tssk2, Twist2, Txndc15, Tyrobp, Tyw2, Ube2q1, UGT2B10, Usp10,
Usp16, Usp21, Vangl2, Blm, Wrap53, Xirp2, Xkr7, Xpc, Zbtb10, Zbtb2, Zbtb34, Zbtb48, Zc3h12a, Zfand5, Zfp346, Zfp366, Zfp410, Zfp524, Zfp697, Zfp830, Zmynd15, ZNF280B, ZNF446, ZNF469, ZNF595,
ZNF777

Down-regulated or lower (300):
TRIM6-TRIM34, Lrig1, Vwf, ZNF566, Dpysl3, Bcan, Cldnd2, Adgre5, LOC101928991, Isl1, Crebl2, Kctd5, Pals2, Sparc, Kcng4, Srebf1, Vwce, Ndufs8, Rnf152, Rassf8, Isca2, Arhgef10, Slc25a15, Mki67, Bend6,
Mtm1, Hes7, Odf4, Tnrc6a, Vamp1, Ankrd55, Fbxl13, Tpcn2, Usp54, Slc11a2, Nsmaf, Mcam, Hjurp, Ccdc38, Rarres2, Rasgrp3, Plcb4, Cp, Fzd6, Msto1, Itih3, Anxa5, Micall2, Syt8, Or4c3,
Pcolce, Cyp27a1, Zpbp, Cd151, Pmp22, Ankrd24, Spo11, Usp40, Shd, Akap12, Esyt1, Kcnh8, Tmem239, Capn2, Prr5l, Or51a7, Arhgap12, Osbpl7, Tubb1, Ndrg1, Agtrap, Prkra, Itga8, Agbl1, Kcnj13,
C16ORF13, C1ql2, Dnmt3b, Cfh, Pgm3, Vat1l, Maged2, Aspa, Rab20, Acss2, Wscd1, Gjd4, Fgfr1, Smarcd2, Atp13a4, Crbn, Efemp2, Csf1, Phactr4, Phldb2, Adipor2, Lrrc3c, Mog, S100b, Gys2,
Taok2, Elovl5, Slc10a4, Wnt2b, Cd46, Cbln4, Zfp689, Mrps15, C20ORF96, Gpr101, Prpsap2, FAM127A, P2rx6, Ebf3, Bcam, Grb10, Rttn, Tead1, Calb2, Mobp, Cdc37l1, Minar1, Or51s1, Ezr, Sntb1,
Aatk, Klk6, Glp1r, Nkain4, Sord, Kcng2, Il6st, S100a16, Prdx1, Dlec1, C21ORF62, Enpp4, Ddx31, Rab9b, Gpr139, Pld5, C14ORF93, Glrx5, Mbp, Get1, Ltbp3, Rassf4, Serpinf1, Dennd4b, Spag4,
Slc25a34, Lmf1, Hcn4, Nbas, Gatm, Fam149a, Ndufa3, Ankrd34b, Acadl, Map4k2, Ccdc61, Trpm6, Igsf5, Eef2, Sorbs3, Sema4g, Cd82, Mag, Txnip, Higd1a, Sacm1l, Iqsec1, Slc4a9, Hormad1, Fnta,
Nova1, Cryab, Atp7b, Ttc4, Ca2, P4hb, Aldh1l1, Nmral1, Crygd, P2ry1, Fuz, Ret, Avp, Cmtm8, Nkain3, Ctif, Plod1, Zbtb49, Itga3, Podxl2, Emb, Kctd8, Dennd1b, Plg, Tspan2,
Tsc22d3, Clic3, Lsamp, Kcnj10, Or51e1, Adam30, Nrbp1, Gab1, Pik3ca, Gramd2b, Gsn, Uck1, Irag1, Spast, Rbl2, Igf2, Tmem190, Ccdc146, Rit2, Tspan8, Slc15a4, Selenop, Nenf, Glul, Itgb1,
P2rx5, Steap2, Prkaa1, Usp25, Ttk, Hopx, Arhgef10l, Cd63, Arhgef40, Avil, Tektl1, St18, Snx22, Pyroxd2, Kif13a, Ache, Csrp1, Adam11, Slc25a13, Acbd3, Syt15, ZNF726, Hvcn1, Pappa2, Gjb6,
Tmbim4, B3galt5, Atp1a2, Mc3r, Dsg3, Dcst1, Serpind1, Anxa1, Gbx2, Hdhd2, Cryba4, Txnrd1, Pacs2, Adgrv1, Edil3, Scn7a, Aig1, Amy2b, Ttyh2, Dcn, Ahnak, Or52b4, Col15a1, Stard9, Pank2,
Magee2, Ntn4, Pnkd, Slc22a4, Lpar1, Cdnf, Fads6, Ptgds, Amigo2, Tspan12, Ece2, Tmem41a, Glra1, Ildr1, Plekhh1, Sh3bgrl2, Osbpl9, Cldn7, Slc2a4, Rnf13, Cpxm1, Il17rb, Abat, Gpc4, Cmtm5

Gene list: superficial stratum of LPrP
